Organism: Drosophila melanogaster
Source: TFLink, small-scale evidence

Targets (2):
- ac (achaete): electrophoretic mobility shift assay [REDfly]; PMID 20965965, 1764999
- ase (asense): electrophoretic mobility shift assay [REDfly]; PMID 8565819, 20965965

Transcription factor: l(1)sc (lethal of scute)
